Organism: Homo sapiens
Source: miEAA, miRTarBase mature

microRNAs (1):
hsa-miR-98-5p

microRNA set: PALMD
